# Electric Transmission Across Gap Junctions

Organism: Rattus norvegicus
Source: Reactome, Enrichment Map gene sets
Note: members projected from human orthologs

Genes (5):
Gja10, Gjc1, Gjd2, Panx1, Panx2

Identifier: R-RNO-112303.1
